CCDC26 (Homo sapiens): relations recorded in MSigDB transcription factor motif sets

CCDC26 has its expression controlled by REPIN1; TAL1; TCF12; TCF4; ZBTB18.